Irinotecan pathway
Homo sapiens, Harmonizome dataset WikiPathways Pathways 2024

Link: https://www.wikipathways.org/pathways/WP229.html
Set type: pathway
Association: protein-pathway associations from curated pathways
Measurement: association by literature curation

Genes (12):
- ABCG2 (ATP binding cassette subfamily G member 2 (JR blood group))
- ABCC2 (ATP binding cassette subfamily C member 2)
- BCHE (butyrylcholinesterase)
- UGT1A1 (UDP glucuronosyltransferase family 1 member A1)
- SLCO1B1 (solute carrier organic anion transporter family member 1B1)
- UGT1A10 (UDP glucuronosyltransferase family 1 member A10)
- UGT1A9 (UDP glucuronosyltransferase family 1 member A9)
- CES1 (carboxylesterase 1)
- CYP3A4 (cytochrome P450 family 3 subfamily A member 4)
- CYP3A5 (cytochrome P450 family 3 subfamily A member 5)
- ABCC1 (ATP binding cassette subfamily C member 1 (ABCC1 blood group))
- CES2 (carboxylesterase 2)
